Organism: Macaca mulatta
Source: Gene Ontology annotations
Aspect: molecular function
Evidence codes: IEA electronic annotation; ISS sequence or structural similarity

Genes annotated directly (3):
- LILRB1: enables, ISS
- CD160 (CD160 molecule): enables, IEA
- MFSD6 (major facilitator superfamily domain containing 6): enables, IEA

Further genes annotated to more specific terms (13):
- LILRB3
- LOC692338
- LILRA5
- LILRA3
- LILRA1
- CTSH (cathepsin H)
- KLRD1
- LOC100429193
- LOC100424418
- LILRAB
- A0A5F7ZC60
- LOC695256
- LILRA2

GO term: MHC class I receptor activity
Combining with an MHC class I protein complex to initiate a change in cellular activity. Class I here refers to classical class I molecules.
Identifier: GO:0032393
Parent terms: is a transmembrane signaling receptor activity; is a immune receptor activity
Child terms with annotated genes: inhibitory MHC class I receptor activity (12); activating MHC class I receptor activity (3)
